Organism: Homo sapiens
Source: Rat Genome Database disease ontology annotations
Evidence codes: EXP inferred from experiment; IAGP association of genotype and phenotype; IEP expression pattern

Genes annotated directly (6):
- ABO (ABO, alpha 1-3-N-acetylgalactosaminyltransferase and alpha 1-3-galactosyltransferase): EXP from CTD PMID:32558485
- KDM1A (lysine demethylase 1A): EXP from CTD PMID:22493729
- ABCB1 (ATP binding cassette subfamily B member 1): treatment, IAGP PMID:29979333
- REN (renin): exacerbates, IEP PMID:30653055
- CYP19A1 (cytochrome P450 family 19 subfamily A member 1): EXP from CTD PMID:16670151
- LZTFL1 (leucine zipper transcription factor like 1): EXP from CTD PMID:32558485

Disease: Critical Illness
A disease or state in which death is possible or imminent.
Identifier: DOID:9001827
Synonyms: Critical Illnesses; Critically Ill
Parent terms: is a Disease Attributes
